# temazepam

Organism: Homo sapiens
Source: DSigDB
Evidence: approved drug, PubChem bioassay activity

Targets (17):
- GABRA5 (gamma-aminobutyric acid type A receptor subunit alpha5)
- GABRA2 (gamma-aminobutyric acid type A receptor subunit alpha2)
- GABRQ (gamma-aminobutyric acid type A receptor subunit theta)
- GABRG1 (gamma-aminobutyric acid type A receptor subunit gamma1)
- GABRA1 (gamma-aminobutyric acid type A receptor subunit alpha1)
- GABRA3 (gamma-aminobutyric acid type A receptor subunit alpha3)
- GABRA6 (gamma-aminobutyric acid type A receptor subunit alpha6)
- GABRB3 (gamma-aminobutyric acid type A receptor subunit beta3)
- GABRG3 (gamma-aminobutyric acid type A receptor subunit gamma3)
- GABRB2 (gamma-aminobutyric acid type A receptor subunit beta2)
- GABRB1 (gamma-aminobutyric acid type A receptor subunit beta1)
- GABRD (gamma-aminobutyric acid type A receptor subunit delta)
- NR3C1 (nuclear receptor subfamily 3 group C member 1): Potency 40.2889 uM
- GABRP (gamma-aminobutyric acid type A receptor subunit pi)
- GABRE (gamma-aminobutyric acid type A receptor subunit epsilon)
- GABRG2 (gamma-aminobutyric acid type A receptor subunit gamma2)
- GABRA4 (gamma-aminobutyric acid type A receptor subunit alpha4)
